Gene list: ZNF195 human tf ARCHS4 coexpression
Species: Homo sapiens
Database: Enrichr library ARCHS4 TFs Coexp
Set type: genes whose expression correlates most with the named gene across public RNA-seq samples
Resource: http://amp.pharm.mssm.edu/archs4

Genes (299):
UFSP2 NAA15 TBPL1 PARP2 RANBP17 XRCC5 RO60 RP11-240B13.2 JAKMIP2 SOX11 SOX4 ZNF883 NANOG SSB ZNF451 ZNF43 EFCAB3 PHAX SNRPN NUDT15 TP53BP1 TERF1 HAUS1 VEZT PCDHA10
ZNF660 HAT1 TUBA1A SRSF10 ZNF91 CRIPTO LDHB ZNF480 SULT1C5P MMP16 DYNLT1 WNK3 ZGRF1 MMADHC ILF2 RSPRY1 HSPE1-MOB4 CALM2 FLVCR1 FSD1L AASDHPPT SBNO1 SHANK2 RPL39L PPAT
SKP1 GTF2E1 MSH2 DNMT3A EIF1B N4BP2 BCAT1 ZNF292 LRRC49 ATAT1 CDCA4P1 ZNF532 ZIC2 SUMO2 ZNF770 SSBP1 MRPL47 ANKRD18CP SKIL AC080125.1 DDX5 GINS3 MRPS23 POU2F1 SERF1B
FZD3 FAM110B NAE1 CCDC138 CNOT7 DPYSL2 DCP2 ZNF300 PPA2 VBP1 C17orf75 SINHCAF JADE1 NR2C1 SMC3 STMN1 NASP UBE2V2 KLHL7 C11orf58 EEF1E1 RBM25 ETNK1 SUV39H2 NLGN4X
SLC39A10 LDHAL6CP AASS CD200 RP11-139K1.2 FSAF1 ZNF28 RMI1 RAD54B RPL9P30 CTD-2554C21.2 NUP54 SEMA6A HDAC2 MRPL39 TXNDC9 JPT1 RBBP5 ATAD5 DPPA4 GLB1L3 GET1 UBE2G1 ANP32E ZNF431
TET1 ZNF620 MNAT1 LRR1 ZNF738 DCAF13 WDR12 ZNF286A AMN1 ZNF121 TCEAL8 TTC3 FNBP1L SNRPA1 H2AZ1 DDX52 ZNF761 ZNF814 MARCHF6 MRPL50 NAA25 ZNF708 EIF4E SERF1A ZDHHC15
BARD1 UBE2N PSMB5 PAIP2 PSMA4 C18orf54 MORF4L1 CXADR RAN PRIM1 TIMCC PSMD14 FAM117B ZNF813 ORC3 PAK1IP1 GSTA4 CEP95 GTF3C6 CDC123 CNOT9 ZNF714 PRDX3 VASH2 YAE1
SUMO1 PSMA3 ZNF138 ENAH RPP30 ZNF286B BAG4 KCTD6 BPTF ATAD1 ARID2 ZNF486 RUFY2 ZNF281 ACVR2A ZNF626 ZNF207 ZFP42 SNTG2 RBBP4 SMARCAD1 ADNP COA1 SNRPE CSTF3
BTN2A3P RIMKLB RRP15 NR6A1 NOP58 PAICS CHEK2 HNRNPDL SARNP DHX36 BCCIP HACD3 PDS5B TMTC3 MRPL42 MLLT11 BNIP3P17 FDFT1 MMS22L ZNF730 CSNK1A1 CRIPTO3 CWC27 TIA1 NLGN4Y
POLR3G TMSB15A ZNF93 THOC1 PFN2 CCT8 SRSF7 LSM5 RP11-206F17.2 DPY30 WSB1 ACAT2 PAFAH1B2 FKBP3 PGAP1 TRMT10C IDH1 CTD-2353N24.1 DCUN1D1 MED6 CHD7 L1TD1 TSPAN6 SKA2 ZNF253
ANKRD10 MAP1B TBL1XR1 SRP9 HELLS SRSF3 DAAM1 CD24 ADD2 YWHAQ PPIL4 ESD PSMA2 CCDC90B USP44 PTBP2 CEP57 SRP19 DHX33 RFC4 HMGB3 BTF3L4 CTC-359D24.3 NPM1 SALL4
CBR4 NREP ESCO1 TUT4 PHF6 ACTR6 CCDC150 CBX5 AK6 MAPK1IP1L ZNF426 ZNF649 B3GALNT1P1 SRP14 DPH6 FANCL GTF2A2 ELOVL6 LSM12 SRSF6 MTPAP VSIG10 TCERG1 DNTTIP2
